Doublecortin-like kinase 3 (DCLK3)
Therapeutic Target Database, literature-reported target

Gene: DCLK3
Synonyms: Serine/threonine-protein kinase DCLK3; KIAA1765; Doublecortin-like and CAM kinase-like 3; Doublecortin domain-containing protein 3C; DCDC3C; DCAMKL3
Class: Kinase
EC number: EC 2.7.11.1
Function: Protein kinase activity, peptidyl-serine phosphorylation.

Drugs by highest clinical status
Investigative: PMID20483621C5n (inhibitor)
